GO term: vitamin D3 biosynthetic process
Species: Macaca mulatta
Database: Gene Ontology annotations
Description: The chemical reactions and pathways resulting in the formation of vitamin D3.
Identifier: GO:1901755
Synonyms: calciol anabolism; calciol biosynthesis; calciol biosynthetic process; calciol formation; calciol synthesis; cholecalciferol biosynthesis
Parent terms: is a vitamin D biosynthetic process; is a polyol biosynthetic process
Aspect: biological process
Evidence codes: IBA biological aspect of ancestor; IEA electronic annotation

Genes annotated directly (3):
- CYP27A1 (cytochrome P450 family 27 subfamily A member 1): involved in, IEA; IBA
- CYP27B1 (cytochrome P450 family 27 subfamily B member 1): involved in, IBA; IEA
- CYP2R1 (cytochrome P450 family 2 subfamily R member 1): involved in, IEA
